Disease: inflammatory bowel disease 25
Species: Xenopus laevis
Database: Alliance of Genome Resources disease annotations
Description: An inflammatory bowel disease characterized by autosomal recessive inheritance that has material basis in homozygous mutation in the IL10RB gene on chromosome 21q22.
Identifier: DOID:0110909
Synonyms: autosomal recessive inflammatory bowel disease 25; early onset autosomal recessive inflammatory bowel disease 25; IBD25
Parent terms: is a inflammatory bowel disease; is a autosomal recessive disease
Evidence codes: IEA electronic annotation

Associated genes (2):
- il10rb.L (interleukin 10 receptor subunit beta L homeolog): implicated via orthology, IEA based on IL10RB (Hsa)
- il10rb.S (interleukin 10 receptor subunit beta S homeolog): implicated via orthology, IEA based on IL10RB (Hsa)
